Set: Fetal_serum
Species: Homo sapiens
Database: Enrichr library Jensen TISSUES
Set type: genes or proteins expressed in a tissue or cell type
Resource: http://tissues.jensenlab.org/

Genes (11):
IGF1 SNORD37 B2M CSH2 SERPINA6 ALB AFP CD40LG IGF2 IGFBP1 IGFBP3
